Organism: Drosophila melanogaster
Source: FlyBase phenotype annotations (phenotypic class, or the anatomical structure affected)

Genes whose perturbation gives this phenotype (1):
- Lkr (Leucokinin receptor): Lkr<GAL4::VP16> PMID:30457986

Phenotype: adult abdominal ganglion Leucokinin neuron
Adult neuron that expresses Leucokinin (FBgn0028418) whose cell body is located dorsally in the abdominal ganglion, with their cell bodies and neurites resembling a ladder-like appearance. From each neuron emerge two axons: one fasciculates with the abdominal nerves and the other branches toward the anterior and posterior ABLK.
Identifier: FBbt:00110054
Synonyms: adult ABLK neuron; adult Leucokinin ABLK neuron of the abdominal ganglion
Parent terms: is a abdominal neuron; is a adult efferent neuron; is a adult VNC neuron; is a adult Leucokinin neuron of the central nervous system
